GO term: negative regulation of immune system process
Species: Homo sapiens
Database: Gene Ontology annotations
Description: Any process that stops, prevents, or reduces the frequency, rate, or extent of an immune system process.
Identifier: GO:0002683
Synonyms: down regulation of immune system process; down-regulation of immune system process; downregulation of immune system process
Parent terms: is a regulation of immune system process; is a negative regulation of biological process
Regulates: negatively regulates immune system process
Child terms with annotated genes: negative regulation of antigen processing and presentation (9); negative regulation of leukocyte migration (47); negative regulation of leukocyte activation (172); negative regulation of immune effector process (108); negative regulation of toll-like receptor signaling pathway (24); negative regulation of toll-like receptor 2 signaling pathway (6); negative regulation of toll-like receptor 4 signaling pathway (21); negative regulation of toll-like receptor 5 signaling pathway (1); negative regulation of toll-like receptor 6 signaling pathway (1); negative regulation of cytoplasmic pattern recognition receptor signaling pathway (70); negative regulation of immune response (200); negative regulation of antigen receptor-mediated signaling pathway (45); negative regulation of activation-induced cell death of T cells (2); negative regulation of hemopoiesis (114); negative regulation of Fc-gamma receptor signaling pathway involved in phagocytosis (1); negative regulation of T cell costimulation (3)
Aspect: biological process
Further genes annotated only to more specific terms: 514
Evidence codes: IEA electronic annotation; ISS sequence or structural similarity

Genes annotated directly (1):
- SOX9 (SRY-box transcription factor 9): involved in, ISS; IEA

Genes annotated directly: involved in, IEA (4):
CD22 ITCH IFNB1 NLRC3
